Organism: Caenorhabditis elegans
Source: Alliance of Genome Resources disease annotations
Evidence codes: IEA electronic annotation

Associated genes (7):
- hum-2 (Dilute domain-containing protein;Myosin motor domain-containing protein): implicated via orthology, IEA based on MYO5B (Hsa)
- osta-2 (Organic solute transporter alpha-like protein 2): implicated via orthology, IEA based on SLC51A (Hsa)
- osta-3 (Organic solute transporter alpha-like protein 3): implicated via orthology, IEA based on SLC51A (Hsa)
- R06A10.4 (Protein kinase domain-containing protein): implicated via orthology, IEA based on PSKH1 (Hsa)
- tat-3 (Phospholipid-transporting ATPase): implicated via orthology, IEA based on DNF2 (Sce)
- vps-33.2 (Vacuolar protein sorting-associated protein 33B): implicated via orthology, IEA based on VPS33B (Hsa)
- zfyv-19 (FYVE-type domain-containing protein): implicated via orthology, IEA based on ZFYVE19 (Hsa)

Further genes annotated to more specific terms (16):
- nhr-166 (Nuclear Hormone Receptor family)
- nhr-221 (Nuclear Hormone Receptor family)
- nhr-253 (Nuclear Hormone Receptor family)
- pgp-1 (Multidrug resistance protein pgp-1)
- pgp-12 (P-GlycoProtein related)
- pgp-14 (P-glycoprotein 14)
- pgp-2 (ABC-type xenobiotic transporter)
- pgp-3 (Multidrug resistance protein pgp-3)
- pgp-4 (P-GlycoProtein related)
- pgp-5 (P-GlycoProtein related)
- pgp-6 (P-GlycoProtein related)
- pgp-7 (P-GlycoProtein related)
- pgp-8 (P-GlycoProtein related)
- pgp-9 (P-GlycoProtein related)
- tat-2 (Phospholipid-transporting ATPase)
- zoo-1 (Tight junction protein ZO-1)

Disease: progressive familial intrahepatic cholestasis
An intrahepatic cholestasis characterized by early onset of chronic unremitting cholestasis of hepatocellular origin that progresses to hepatic fibrosis, cirrhosis, and end-stage liver disease before adulthood.
Identifier: DOID:0070221
Synonyms: PFIC
Parent terms: is a intrahepatic cholestasis; is a genetic disease
Child terms with annotated genes: progressive familial intrahepatic cholestasis 2 (9); progressive familial intrahepatic cholestasis 3 (11); progressive familial intrahepatic cholestasis 4 (1); progressive familial intrahepatic cholestasis 5 (3); progressive familial intrahepatic cholestasis 1 (1)
